# protein neddylation (GO:0045116)

Organism: Caenorhabditis elegans
Source: WormEnrichr library GO Biological Process GeneRIF Predicted zscore
Set type: genes predicted for the term from their co-expression with genes already linked to it

Genes (200):
tpxl-1, gyg-2, abi-1, Y37E11AL.3, gln-6, hrpf-2, cyp-31A3, T07C4.3, zipt-7.1, memi-2, C27D9.1, par-2, oops-1, cbd-1, gla-3, pqn-59, mcm-7, rpb-3, memi-3, ced-2, nemp-1, rpa-2, C50B6.3, mlh-1, har-2,
knl-1, dnsn-1, sgo-1, ima-2, rnp-8, spr-5, F40F8.11, cdt-2, hpo-40, unc-59, isw-1, npp-19, pri-1, fzy-1, pid-3, rnr-1, H04D03.2, ska-3, dna-2, plk-2, asfl-1, mcm-2, set-17, snpc-4, tba-1,
npp-7, dsh-2, dgtr-1, ced-3, glp-1, brc-1, imb-2, plk-1, rae-1, rga-3, cpb-3, wdr-5.3, mei-1, C09H10.5, puf-11, lin-65, cas-2, act-2, F26A1.1, hda-1, npp-5, K09E3.7, Y77E11A.7, cfim-2, zen-4,
wago-1, cgh-1, cey-2, dsb-2, chin-1, mcm-10, sun-1, glh-3, egc-2, W06B4.1, gldi-5, rad-51, tim-1, tag-296, Y57A10A.31, sep-1, chk-1, rfc-3, pup-2, mex-1, R04D3.3, B0432.10, zyg-12, ntl-2.2, rif-1.1,
meg-2, F07H5.10, smc-6, cye-1, cdc-5L, orc-1, lex-1, cdc-7, B0205.9, mcm-3, cdk-2, T19B4.5, B0205.1, T07F8.4, inx-22, npp-8, gld-3, ani-1, glel-1, ced-9, elli-1, ztf-20, hcf-1, ect-2, nse-4,
ccep-97, him-1, hat-1, mip-2, F59A3.12, nos-1, xpo-1, efl-1, puf-3, haps-1, mex-5, T05H10.4, ung-1, meg-4, lotr-1, rcor-1, mre-11, spd-1, bub-3, top-2, hsr-9, tost-1, orc-5, ulp-2, scc-1,
xnd-1, D1044.6, egg-3, memi-1, R05H10.3, orc-4, pold-1, gon-14, npp-10, puf-5, cdl-1, zwl-1, spt-16, C08F8.3, pola-1, tbcd-1, cdc-25.1, crn-1, deps-1, smc-5, swsn-6, K12D12.5, gln-5, nasp-2, pig-1,
ergo-1, icp-1, wee-1.3, ifet-1, skp-1, capg-1, C25A1.1, hcp-1, zipt-2.4, nefr-1, msh-6, let-99, dscc-1, lem-4, mcm-4, htp-2, T19H12.2, vrk-1, cyk-4, fbxa-206, lin-54, ced-4, hcp-4, F33E11.3, pcn-1
